Organism: Homo sapiens
Source: ChEA3 tissue library, adipose
Content: genes co-expressed with the factor in samples of this tissue

Co-expressed genes (300):
MRPS31P4, RPSAP41, MIPEPP3, PFN1P6, SMURF2P1, SRP54-AS1, RP4-614O4.11, KDM8, INHCAP, RPL23AP53, RP11-23J9.6, DDN, CDX1, RP11-55J15.2, PTCHD3P1, STRIP1, CCDC192, RP11-145E5.5, AC005779.2, CSPG4P5, KCNK4, DUXAP8, RP11-382B18.5, RP11-123K3.4, ENPP7P4,
RP11-96L14.7, RFPL1, RP11-343C2.9, ATE1OSP, RAB3A, WASHC2FP, PFN1P3, CCL27, AC092835.2, SMIM10L2B, RP3-465N24.5, CTD-2547E10.6, ANKRD18CP, GLUD1P2, PFN1P4, LINC03124, HNRNPA1P7, CTD-2313N18.7, FAM86FP, ACMSD, AC004381.8, RP11-453E17.3, DEFB109B, CH17-270A2.2, TDH,
RP11-404P21.9, PGBD4P3, RPS21P4, PPP1R2P1, ZNF705A, CPLX3, UPK1A, GLUD1P6, UGT2B17, HCG22, XX-FW81066F1.2, C3orf85, RP11-343C2.7, ALPI, CEACAM20, RP11-77K12.5, RP11-15B24.3, FAM25A, SPTLC1P1, AC144568.4, RP11-84A14.6, RPL23AP64, RP11-303G3.6, H3P4, GRM5,
SPINK7, YTHDF3, IFITM4P, CYP4A26P, DPPA2P4, RP11-392E22.5, EEF1DP2, DASS-23B5.1, CTC-295J13.3, RP11-613H2.1, SMIM2, KRTAP5-2, LGALS9DP, MRPL35P3, RP11-795F19.5, GPR79P, CTXN2, AF001550.9, CATSPERZ, RP11-403F21.4, AC016582.2, CTD-2285G11.1, CLVS2, CEP164P1, ZNF57,
RP11-425L10.1, RP1-37E16.12, RP11-508N22.9, RP11-672F9.1, AC007389.1, ZCCHC12, PDE4DIPP4, CALML3, RP11-403I13.9, RP11-403I13.4, SIGLEC22P, ZNRF2P2, SLC39A12, MRPL42P4, RP11-193F5.4, UBE2L2, RP11-885B4.2, CTD-2666L21.1, RP11-586K12.13, FSTL5, LINC00674, RP11-307N16.6, RP3-391O22.3, PARP4P3, PPP1R2,
ENPP7P3, RP11-407P15.1, RP11-111F5.5, RP11-402G3.5, APOA4, AC009120.3, FAM3D, GLUD1P3, ANTXRLP1, RP11-1223D19.1, TPTE2P5, HSFY2, RP11-6B6.3, SVIL2P, RP11-74C1.2, SI, LA16C-60H5.7, SERTM2, RAB40AL, CYP4A27P, GCSHP3, ST3GAL1P1, LRRC7, VPS11, LY6D,
RP11-157L3.6, SCAMP1, RP11-433C9.3, CHRM1, RNY4P13, TRGV1, RPS10P14, ACSM4, RPL7P42, OR52H2P, RP11-848G14.2, BRINP3, LCT, AC000095.12, RP11-474N8.9, TMEM238L, RP11-1223D19.2, CA7, AP005242.1, RP11-697N18.3, RP11-402G3.3, RP11-330M2.4, MISFA, TMEM191B, AC007272.3,
RP11-727A23.1, NBPF5P, CTD-2207L17.1, RP11-23J9.7, ARSLP1, ANKRD62P1, BMS1P7, RP11-741G21.1, DEFB109A, KCNJ4, FAM25BP, RP5-937E21.8, MS4A15, AGAP13P, CDH9, RP11-1221G12.2, RP11-104G3.2, RP11-119J18.1, ZNF705EP, OR6F1, MGAM2, RP11-505K9.4, HMGN2P38, CLCA4, RP11-369J21.13,
RNASE7, RP11-27I1.4, UBE2Q2P6, RP11-553K23.2, RP11-301M17.1, GIMD1, ALPP, RP13-210D15.9, ENPP7P1, RP13-210D15.4, TRIM26BP, KRT18P12, AC025263.3, COX7BP2, RP11-403P17.5, PTMAP4, RP11-605P22.1, RP11-213G2.1, BMS1P4, RP11-454P7.3, RP11-496I2.5, ANKFN1, WASHC2EP, RP11-763B22.3, PTP4A1P6,
PRSS51, CCDC196, RP11-204M4.2, DEFB109D, AC055876.1, HMGN2P27, MICE, RP11-64D22.5, UBXN8, ACSM5P1, CD99P1, RP11-50E11.2, GJA9, RP11-81A22.5, CKS1BP7, PYY, FAM238A, NUS1P2, DEFB131A, RP11-815J4.6, AC007228.8, AC073464.7, SYNJ2BP-COX16, GLYCAM1, RP11-248C1.3,
UGT2B7, OR8T1P, ERLEC1P1, PYY2, OR2A4, RP11-157F24.1, SPDYE18, NDP, TRIM31, AP002884.2, RPL13P6, LYPD8, GPR61, ZP3RP, FAM91A3P, SLC25A24P1, RP11-182J1.14, ZBTB45P1, FAM187B2P, BP-2171C21.2, NUPR2, RP11-262H14.11, SERPINA15P, DEFA6, MBL3P,
RP3-511B24.5, RP11-113C12.4, RP11-65B7.2, RPL23AP1, CFAP47, HMGB3P20, CDIPTOSP, RP11-401E9.3, ABHD16A, ANOS2P, RP11-119D9.4, CCDC150P1, CCDC175, RAET1G, RP11-848P1.9, NUP210P3, RFPL2, LDC1P, SLC17A6, LMAN1L, PPIEL, NOL12, RP11-506K19.1, OR3A3, EVX1

Transcription factor: ALX3 (ALX homeobox 3)
